Organism: Bos taurus
Source: Gene Ontology annotations
Aspect: biological process
Evidence codes: IEA electronic annotation; ISS sequence or structural similarity

Genes annotated directly (1):
- YTHDF2 (YTH N6-methyladenosine RNA binding protein F2): involved in, ISS; IEA

Genes annotated directly: involved in, IEA (6):
HES1, JAG1, NELFB, NOTCH1, TRIM6, ZFP36L2

Further genes annotated to more specific terms (6):
- GSK3B (glycogen synthase kinase 3 beta)
- HSPA9 (heat shock protein family A (Hsp70) member 9)
- NFE2L2 (NFE2 like bZIP transcription factor 2)
- PRICKLE1 (prickle planar cell polarity protein 1)
- TCF15 (transcription factor 15)
- TMSB4 (thymosin beta-4-like)

GO term: negative regulation of stem cell differentiation
Any process that stops, prevents or reduces the frequency, rate or extent of stem cell differentiation.
Identifier: GO:2000737
Parent terms: is a negative regulation of cell differentiation; is a regulation of stem cell differentiation
Regulates: negatively regulates stem cell differentiation
Child terms with annotated genes: negative regulation of cardioblast differentiation (1); negative regulation of hematopoietic stem cell differentiation (4); negative regulation of mesenchymal stem cell differentiation (1)
